# WP422 MAPK Cascade

Organism: Homo sapiens
Source: miEAA, miRWalk Pathways mature

microRNAs (75):
hsa-let-7a-5p, hsa-let-7b-5p, hsa-let-7c-5p, hsa-let-7g-5p, hsa-miR-1-3p, hsa-miR-101-3p, hsa-miR-122-5p, hsa-miR-124-3p, hsa-miR-125a-5p, hsa-miR-125b-5p, hsa-miR-126-3p, hsa-miR-128-3p, hsa-miR-132-3p, hsa-miR-141-3p, hsa-miR-143-3p, hsa-miR-145-5p, hsa-miR-148b-3p, hsa-miR-149-5p, hsa-miR-155-5p, hsa-miR-15a-5p, hsa-miR-15b-5p, hsa-miR-16-5p, hsa-miR-17-5p, hsa-miR-181a-5p, hsa-miR-181c-5p,
hsa-miR-181d-5p, hsa-miR-186-5p, hsa-miR-18a-3p, hsa-miR-191-5p, hsa-miR-192-5p, hsa-miR-193b-3p, hsa-miR-197-3p, hsa-miR-199a-3p, hsa-miR-200a-3p, hsa-miR-20a-5p, hsa-miR-21-5p, hsa-miR-214-3p, hsa-miR-217-5p, hsa-miR-23b-3p, hsa-miR-24-3p, hsa-miR-25-3p, hsa-miR-26a-5p, hsa-miR-26b-5p, hsa-miR-28-5p, hsa-miR-29c-3p, hsa-miR-30a-5p, hsa-miR-30c-5p, hsa-miR-320a-3p, hsa-miR-320b, hsa-miR-331-3p,
hsa-miR-335-5p, hsa-miR-342-3p, hsa-miR-34a-5p, hsa-miR-375-3p, hsa-miR-378a-5p, hsa-miR-423-3p, hsa-miR-424-5p, hsa-miR-425-5p, hsa-miR-483-5p, hsa-miR-497-5p, hsa-miR-520b-3p, hsa-miR-615-3p, hsa-miR-622, hsa-miR-7-5p, hsa-miR-744-5p, hsa-miR-766-3p, hsa-miR-769-5p, hsa-miR-877-3p, hsa-miR-9-5p, hsa-miR-92a-3p, hsa-miR-92b-3p, hsa-miR-93-3p, hsa-miR-93-5p, hsa-miR-96-5p, hsa-miR-98-5p
